Organism: Drosophila melanogaster
Source: FlyBase phenotype annotations (phenotypic class, or the anatomical structure affected)

Genes whose perturbation gives this phenotype (3):
- esg (escargot): esg<35Ce-1> PMID:8951068; esg<G66> PMID:8951068; esg<35Ce-3> PMID:8951068
- Sec5 (Secretory 5): Sec5<E10> PMID:18083504
- tkv (thickveins): tkv<8> (embryonic stage) PMID:7720555

Phenotype: embryonic/larval dorsal tracheal branch 4
Any embryonic/larval dorsal tracheal branch (FBbt:00000265) that is part of some tracheal metamere 4 (FBbt:00005029).
Identifier: FBbt:00000269
Synonyms: DB4
Parent terms: is a embryonic/larval dorsal tracheal branch; part of tracheal metamere 4
